lnc-C/EBPbeta
Homo sapiens, LncTarD

Negatively regulated targets (1):
- IL4I1 (interleukin 4 induced 1): Cancer, interact with protein, cell differentiation(-); PMID 33133086
